negative regulation of presynapse assembly
Mus musculus, Gene Ontology annotations

Any process that stops, prevents or reduces the frequency, rate or extent of presynapse assembly.

Identifier: GO:1905607
Synonyms: down regulation of presynapse assembly; down regulation of presynapse biogenesis; down regulation of presynaptic terminal assembly; down-regulation of presynapse assembly; down-regulation of presynapse biogenesis; down-regulation of presynaptic terminal assembly
Parent terms: is a negative regulation of synapse assembly; is a regulation of presynapse assembly
Regulates: negatively regulates presynapse assembly
Aspect: biological process
Evidence codes: IDA direct assay; IMP mutant phenotype

Genes annotated directly (2):
- App (amyloid beta precursor protein): acts upstream of or within, IMP PMID:30902970
- Dkk1 (dickkopf WNT signaling pathway inhibitor 1): involved in, IDA (occurs in hippocampal neuron) PMID:29643768
